Organism: Mus musculus
Source: DIANA-TarBase v9

Targets supported by HITS-CLIP (1):
- Appbp2 (amyloid beta precursor protein binding protein 2)

microRNA: mmu-miR-694
